microRNA set: RFWD3
Species: Homo sapiens
Database: miEAA, NPInter mature

microRNAs (40):
- hsa-miR-125b-5p
- hsa-miR-1261
- hsa-miR-142-3p
- hsa-miR-154-3p
- hsa-miR-15b-3p
- hsa-miR-190a-5p
- hsa-miR-1915-3p
- hsa-miR-192-3p
- hsa-miR-19b-1-5p
- hsa-miR-20b-3p
- hsa-miR-215-5p
- hsa-miR-217-5p
- hsa-miR-25-3p
- hsa-miR-3138
- hsa-miR-3198
- hsa-miR-3201
- hsa-miR-320b
- hsa-miR-320c
- hsa-miR-320d
- hsa-miR-330-3p
- hsa-miR-339-5p
- hsa-miR-33a-3p
- hsa-miR-33b-3p
- hsa-miR-363-5p
- hsa-miR-367-3p
- hsa-miR-380-3p
- hsa-miR-4255
- hsa-miR-4275
- hsa-miR-4294
- hsa-miR-4309
- hsa-miR-431-3p
- hsa-miR-4429
- hsa-miR-454-3p
- hsa-miR-455-3p
- hsa-miR-487a-3p
- hsa-miR-498-5p
- hsa-miR-548k
- hsa-miR-577
- hsa-miR-92a-1-5p
- hsa-miR-92b-3p
